OSBPL3
Homo sapiens, miEAA, miRTarBase mature

microRNAs (31):
- hsa-miR-424-5p
- hsa-miR-181a-5p
- hsa-miR-449b-3p
- hsa-miR-548e-5p
- hsa-miR-15a-5p
- hsa-miR-181c-5p
- hsa-miR-4712-3p
- hsa-miR-539-5p
- hsa-miR-3163
- hsa-miR-181d-5p
- hsa-miR-3646
- hsa-miR-497-5p
- hsa-miR-195-5p
- hsa-miR-6838-5p
- hsa-miR-6890-3p
- hsa-miR-4762-3p
- hsa-miR-4519
- hsa-miR-15b-5p
- hsa-miR-217-5p
- hsa-miR-103a-3p
- hsa-miR-6807-3p
- hsa-miR-21-5p
- hsa-miR-3151-3p
- hsa-miR-4757-3p
- hsa-miR-4662a-5p
- hsa-miR-6499-3p
- hsa-miR-181b-5p
- hsa-miR-4517
- hsa-miR-3192-3p
- hsa-miR-1252-3p
- hsa-miR-16-5p
